Organism: Homo sapiens
Source: Enrichr library Rummagene transcription factors
Set type: gene sets mined from supplementary tables of open-access papers
Resource: https://rummagene.com/

Genes (33):
ADRB3, ATP1A1, BTG2, CEBPB, CYP26B1, CYP4F22, DGKD, DLC1, DLX5, EFNB1, ELN, EPB41, FOS, FZD4, GRM2, HES1, LINGO1, LRIG1, MACROH2A2, MYO10, NGFR, NR4A3, PAX7, PHOSPHO1, POU3F1,
SCNN1G, SLC26A2, SNX18, SOX2, SYT12, TIMP3, TPBG, ZNF703

Gene set: PMC9928584-41556 2022 1059 MOESM3 ESM.xlsx-Table 12-Supplementary Table 12 ETV6-activated Genes Defined By dTAG At 6 Hours ETV6
Study: PMC9928584
